NRAGE signals death through JNK
Rattus norvegicus, Reactome, Enrichment Map gene sets

Identifier: 10184957
Note: members projected from human orthologs

Genes (52):
- Abr (ABR activator of RhoGEF and GTPase)
- Akap13 (A-kinase anchoring protein 13)
- Arhgef1 (Rho guanine nucleotide exchange factor 1)
- Arhgef10 (Rho guanine nucleotide exchange factor 10)
- Arhgef10l (Rho guanine nucleotide exchange factor 10 like)
- Arhgef11 (Rho guanine nucleotide exchange factor 11)
- Arhgef12 (Rho guanine nucleotide exchange factor 12)
- Arhgef15 (Rho guanine nucleotide exchange factor 15)
- Arhgef16 (Rho guanine nucleotide exchange factor 16)
- Arhgef17 (Rho guanine nucleotide exchange factor 17)
- Arhgef19 (Rho guanine nucleotide exchange factor 19)
- Arhgef2 (Rho/Rac guanine nucleotide exchange factor 2)
- Arhgef25 (Rho guanine nucleotide exchange factor 25)
- Arhgef26 (Rho guanine nucleotide exchange factor 26)
- Arhgef3 (Rho guanine nucleotide exchange factor 3)
- Arhgef33 (Rho guanine nucleotide exchange factor 33)
- Arhgef37 (Rho guanine nucleotide exchange factor 37)
- Arhgef38 (Rho guanine nucleotide exchange factor 38)
- Arhgef39 (Rho guanine nucleotide exchange factor 39)
- Arhgef5 (Rho guanine nucleotide exchange factor 5)
- Arhgef6 (Rac/Cdc42 guanine nucleotide exchange factor 6)
- Arhgef7 (Rho guanine nucleotide exchange factor 7)
- Arhgef9 (Cdc42 guanine nucleotide exchange factor 9)
- Bad (BCL2-associated agonist of cell death)
- Bcl2l11 (Bcl2-like 11)
- Ect2 (epithelial cell transforming 2)
- Fgd1 (FYVE, RhoGEF and PH domain containing 1)
- Fgd2 (FYVE, RhoGEF and PH domain containing 2)
- Fgd3 (FYVE, RhoGEF and PH domain containing 3)
- Fgd4 (FYVE, RhoGEF and PH domain containing 4)
- Gna13 (G protein subunit alpha 13)
- Itsn1 (intersectin 1)
- Kalrn (kalirin, RhoGEF kinase)
- Mapk8 (mitogen-activated protein kinase 8)
- Mcf2 (MCF.2 cell line derived transforming sequence)
- Mcf2l (MCF.2 cell line derived transforming sequence-like)
- Net1 (neuroepithelial cell transforming 1)
- Ngef (neuronal guanine nucleotide exchange factor)
- Obscn (obscurin, cytoskeletal calmodulin and titin-interacting RhoGEF)
- Plekhg2 (pleckstrin homology and RhoGEF domain containing G2)
- Plekhg5 (pleckstrin homology and RhoGEF domain containing G5)
- Prex1 (phosphatidylinositol-3,4,5-trisphosphate-dependent Rac exchange factor 1)
- Rac1 (Rac family small GTPase 1)
- Rasgrf2 (RAS protein-specific guanine nucleotide-releasing factor 2)
- Sos1 (SOS Ras/Rac guanine nucleotide exchange factor 1)
- Sos2 (SOS Ras/Rho guanine nucleotide exchange factor 2)
- Tiam1 (TIAM Rac1 associated GEF 1)
- Tiam2 (TIAM Rac1 associated GEF 2)
- Trio (trio Rho guanine nucleotide exchange factor)
- Vav1 (vav guanine nucleotide exchange factor 1)
- Vav2 (vav guanine nucleotide exchange factor 2)
- Vav3 (vav guanine nucleotide exchange factor 3)
